Organism: Homo sapiens
Source: Harmonizome dataset GO Biological Process Annotations 2025
Set type: biological process
Association: gene-biological process associations from curated gene annotations
Measurement: association by literature curation

Genes (28):
ATP1A4, CACNA1C, CACNA1D, CACNA1G, CACNA2D1, CAMK2D, FGF12, GSN, KCNE1, KCNE2, KCNJ2, KCNQ1, PIK3CA, PKP2, SCN10A, SCN11A, SCN1A, SCN1B, SCN2A, SCN2B, SCN3A, SCN3B, SCN4A, SCN4B, SCN5A,
SCN7A, SCN8A, SCN9A

Gene list: cardiac muscle cell contraction
The actin filament-based process in which cytoplasmic actin filaments slide past one another resulting in contraction of a cardiac muscle cell. (Gene Ontology, GO_0086003)
Link: http://amigo.geneontology.org/amigo/term/GO:0086003
